Gene list: ILK
Organism: Homo sapiens
Source: Enrichr library KEA 2015
Set type: substrates of a kinase
Resource: http://amp.pharm.mssm.edu/Enrichr

Genes (10):
AKT2, AKT3, PPP1R14B, NACA, MYL12B, PPP1R12A, PPP1R14A, ILK, AKT1, PPP1R14C
